Organism: Homo sapiens
Source: Gene Ontology annotations
Aspect: biological process
Further genes annotated only to more specific terms: 322
Evidence codes: IBA biological aspect of ancestor; IEA electronic annotation; ISS sequence or structural similarity

Genes annotated directly (2):
- EIF2B5 (eukaryotic translation initiation factor 2B subunit epsilon): involved in, ISS; IEA
- STAT3 (signal transducer and activator of transcription 3): involved in, IBA; IEA

Genes annotated directly: involved in, IEA (31):
DAG1, TIMP1, GHR, PRKCI, EREG, PRKCA, LTA4H, CXCL12, NUDC, LYN, BTG2, TRIM24, GRIA1, LRP6, SREBF1, PLCB1, HMGCS2, STC2, SLC34A1, GNRH1, BSG, AREG, ASS1, OXT, BMP7,
TFF1, SRD5A2, JUND, COL1A1, LRP5, NEFL

Genes annotated directly: involved in, IBA (11):
- PRLH (prolactin releasing hormone)
- REG1A (regenerating family member 1 alpha)
- REG1B (regenerating family member 1 beta)
- REG3A (regenerating family member 3 alpha)
- REG3G (regenerating family member 3 gamma)
- STAT1 (signal transducer and activator of transcription 1)
- STAT2 (signal transducer and activator of transcription 2)
- STAT4 (signal transducer and activator of transcription 4)
- STAT5A (signal transducer and activator of transcription 5A)
- STAT5B (signal transducer and activator of transcription 5B)
- STAT6 (signal transducer and activator of transcription 6)

Genes annotated directly: involved in, ISS (5):
- EIF2B3 (eukaryotic translation initiation factor 2B subunit gamma)
- EIF2B4 (eukaryotic translation initiation factor 2B subunit delta)
- EIF2B2 (eukaryotic translation initiation factor 2B subunit beta)
- GNAI1 (G protein subunit alpha i1)
- EIF2B1 (eukaryotic translation initiation factor 2B subunit alpha)

GO term: response to peptide hormone
Any process that results in a change in state or activity of a cell or an organism (in terms of movement, secretion, enzyme production, gene expression, etc.) as a result of a peptide hormone stimulus. A peptide hormone is any of a class of peptides that are secreted into the blood stream and have endocrine functions in living animals.
Identifier: GO:0043434
Synonyms: response to peptide hormone stimulus; response to polypeptide hormone stimulus
Parent terms: is a response to hormone; is a response to nitrogen compound; is a response to oxygen-containing compound
Child terms with annotated genes: response to insulin (194); response to glucagon (29); response to luteinizing hormone (7); response to corticotropin-releasing hormone (6); response to growth hormone (37); response to cholecystokinin (2); cellular response to peptide hormone stimulus (265); response to gonadotropin-releasing hormone (7); response to vasopressin (7); response to thyrotropin-releasing hormone (2); response to prolactin (3); response to melanocyte-stimulating hormone (3); response to angiotensin (39); response to endothelin (11)
